Kinase: DCLK1 (doublecortin like kinase 1)
Species: Homo sapiens
Database: KEA3, ARCHS4.coexp library
Content: genes co-expressed with the kinase across public RNA-seq samples

Co-expressed genes (300):
MAPRE3, SHC3, ZIC1, TPPP, RAP2A, LSAMP, KCNJ9, ERC2, ABI2, FAM168A, LMTK3, INA, PTPRS, OPCML, TMEM178B, SYN2, DLG4, PEX5L, SLC6A17, NRXN3, OLFM1, NGEF, CSPG5, LYNX1, GPRASP1,
NRXN2, TMEM151B, CSRNP3, APBA2, DCLK2, SCN8A, ADAM22, RAPGEF5, ADAM11, DNAJC6, SLAIN1, DOCK3, GRIN2A, FRRS1L, ADGRL3, CLSTN1, ELMOD1, B3GAT1, STX1B, CAMK2B, RUFY3, PREPL, GRIA1, TRIM2, KIF21A,
TMOD2, NRCAM, NYAP1, ARHGAP21, GRIN1, NRXN1, ARNT2, CPLX2, KIF5A, PDZD4, SCN3B, NTRK2, PRRT2, TAFA1, NMNAT2, CNKSR2, LRRC4B, SH3GL2, ATP8A2, STOX2, SNAP91, ATRNL1, LRP1B, GRIN2B, NAP1L2,
RIMS4, KIF3A, HPCAL4, CDK14, NDFIP1, RTN3, DYNC1I1, PACSIN1, APLP1, TMEM130, BASP1, FAM219A, SERINC1, YWHAG, ADAM23, CAMSAP2, CLIP3, APC2, KIDINS220, CTNNA2, MYO5A, MAP2, PJA2, CALM3, KCNQ2,
YWHAH, VAMP2, MAP1A, SLC17A7, AKAP11, PALM, UCHL1, CDK5R2, PGM2L1, CELF3, DLG2, PLXNA4, NSG2, PNMA8A, ADGRB2, RTN4, ABAT, PSD3, AKAP6, RGS7BP, PNMA8B, GNAO1, PPP3CB, SLC8A2, ST8SIA3,
CLSTN3, FAT3, GDI1, AKT3, MAPT, KBTBD11, SLC4A10, KIF1A, PTPRD, GPR158, ATP1A3, CHN1, GABBR1, JPH4, GUCY1A2, MYEF2, ARHGEF9, EPB41L1, CORO2B, SGIP1, CLCN4, CDK5R1, UNC13A, PEG10, CA11,
SEPTIN3, PTN, ADGRL1, KALRN, CNTN1, TMEFF1, CLASP2, KIF5C, CAMK2N1, CTNND2, DIRAS1, NCAM1, APC, ASPNAT, APBB1, KCNA2, BOLA3P1, CADM2, STMN3, CADM4, RAB3C, CAMK2A, RAPGEF4, SRCIN1, NDRG4,
PPFIA2, KCNA1, SLC12A5, NAP1L5, CHL1, DNM1, SV2B, CALM1, MAPK8IP2, MAPK8IP1, PPFIA4, CACNG7, SYNGR1, ZBTB18, PPFIA3, SMIM10L2A, KCNS2, RAB3A, NBEA, SYT1, ENO2, LONRF2, PAFAH1B1, SV2A, CPLX1,
QKI, CEND1, BSN, KNDC1, NPAS3, SCN2A, CREG2, BRSK2, ELAVL3, CLVS2, GALNT17, PNMA2, FUT9, ANK2, SULT4A1, NTRK3, FRMPD4, TAFA5, ADGRB3, NFASC, PAK3, GAS7, FAIM2, RUNDC3A, SCAMP5,
STXBP1, PIP4K2B, NTM, GRM5, TUBB2B, KCTD16, RIMS3, GABBR2, SORT1, APBA1, SCRN1, MAGI1, KIF3C, DLGAP1, SPTBN4, SYT13, PLCB1, PPP2R2C, VSNL1, KIF1B, SYP, SNPH, REEP2, DIRAS2, ATCAY,
TMEM59L, CADM3, RPH3A, HSPA12A, MPPED1, RAB6B, MTURN, SYN1, DOK6, TTBK1, FAM131B, IDS, BRSK1, AGAP1, RTN1, DPYSL3, KIAA1549L, PPP2R2B, PRKAR1B, AK5, ATP2B3, SNCB, PHYHIP, NCS1, MYT1L,
ADCY1, GABRA4, RIMS1, GAP43, TUB, SCN2B, CHST1, GABRG2, ATP9A, APP, CRMP1, SPTAN1, RBFOX1, MAPK10, SPTBN2, NAPB, RBFOX2, SNAP25, STMN4, ATP2B2, PHF24, CHD5, CNTNAP1, PIANP, SYT11
